# GOMF_LRR_DOMAIN_BINDING

Organism: Mus musculus
Source: MSigDB 2026.2.Mm, GO molecular function

LRR domain binding

Members (22):
Polr2j, Aatf, Crx, Pawr, Robo1, Cdc5lrt9, Cdc5lrt8, Ncam1, Pmf1, Zxdc, Jdp2, Stk11, Ddit3, Lrrfip2, Atf4, Atf2, Mrtfa, Nrl, Scn2a, Kras, Dapk3, Cdc5l

Exact source: GO:0030275
